microRNA: mmu-miR-124
Species: Homo sapiens
Database: miRecords validated targets

Validated targets (2):
- MCT1: PMID 21646425
- JAG1 (jagged canonical Notch ligand 1): PMID 19287386
